Transcription factor: NEUROD1 (neuronal differentiation 1)
Species: Homo sapiens
Database: ChEA3 tissue library, ovary
Content: genes co-expressed with the factor in samples of this tissue

Co-expressed genes (300):
KCNJ3, GBP1P1, SLC25A48, LPAR4, RPSAP48, KCNJ2, HEPACAM, NCALD, PAQR7, MLLT3, RP11-38O23.4, RP11-617J18.1, GDPGP1, EI24, RP11-354K4.1, LRRC69, ZNF302, PRRG3, SLITRK5, PLEKHA3, CHMP3, FTO, RPP14, SLC24A2, KLHL33,
CTC-479C5.12, SULT1B1, CSNK1A1, RP11-20I20.1, PTPN18, PPM1N, DR1, HYCC2, ORC4, GRAMD4P3, RPL6P27, SLC18A1, SLC71A3P, PACRGL, RP11-10O17.1, NADK2, GPM6A, INO80C, RPS20P4, PCDHGA9, CA6, TAS2R31, RRN3P3, ATAT1, SLFN12L,
ACBD7, AP002962.1, ATAD3C, LAMB4, TPTEP1, SLC4A1, PNN, RP1-296G17.3, RP11-308D16.2, USP17L16P, TRIM24, CCDC163, ZNF688, NDUFB5P1, RP11-46A10.6, RP11-12A20.4, BTN3A2, MSX1, RP11-296E7.1, TMEM182, CHCHD3, DRC7, TMEM212, CTD-2049O17.1, CACNA1D,
BCAP31P1, FGF23, TRIM22, ZNF726, KPNA5, SMN2, KDM3A, MAFF, ALG14, CKAP2L, GEMIN6, RP11-584P21.4, PNPO, ZNF284, PCDHGA10, LAMTOR3P2, KIF2B, TBCK, IGFBP5, CXCL14, RP11-628J14.1, DBNDD2, HTATSF1P1, PRR19, MTMR12,
NEDD4L, DROSHA, AKR1B1P1, KAT7, EVC2, ZPR1, TBR1, CROCCP3, RP5-994D16.11, ATP6V1C2, KNTC1, RUFY3, STARD5, TUBE1, FAT2, C1orf74, CDKL1, ZNF670-ZNF695, SUDS3P1, CTC-539A10.7, RP11-173G21.1, RP11-47I22.4, ZSCAN5DP, ADAM32, RP11-526A4.1,
APOBEC3C, SYMPK, CSNK1E, KDELR1, COX7B, CTD-2026D20.3, ATP7B, PTCH2, ASB9, RBM41, RP11-255B23.1, CTD-2006C1.10, PATZ1, SPPL2B, SHOX, ARHGAP22, RP11-489M13.1, TPRXL, FBXO25, CTD-2012J19.1, RAB12, NLRP8, UBE2D1, CD209, CCDC174,
ZNF589, IER2, CRIPTO3, AC108925.1, WNT9B, TMEM45A, ZNF66, AC091493.1, HNRNPK, FAM162B, ATG7, NEUROD2, UCN2, ZNF718, AMER3, SLU7, RP11-491H9.3, RP11-567O18.1, RP11-44D5.1, VPS41, TRA2A, LRRC37A6P, AC109829.2, TPH2, RP11-437B10.1,
RP11-101E3.5, RP5-961K14.2, ZC3H13, ZNF891, HNRNPA3P6, ZNF70, DCAF1, NMNAT1, CTD-2535L24.2, OR7D2, SUMO2P6, AC016691.2, TLCD2, RP3-525L6.2, RP5-849H19.2, TUT7, P2RY8, GIPR, HIF3A, AL136097.1, RP11-153M7.3, RP11-291L19.1, RP11-305B6.1, GOLGA8Q, RGS6,
SLAMF7, RP11-162A12.3, RP11-179A10.2, SLC16A2, YPEL2, RP1-190J20.2, RPS6KA6, ADAM29, OR5P4P, PLAA, SLFN5, RP11-586D19.1, GSG1, RP11-646E18.3, RP11-6L6.2, SPP2, LDLRAD2, LURAP1, CFAP92, CICP2, RIPK1, RP11-562I5.1, INMT, CHRNA5, MACO1,
ADRA1A, GOLPH3L, PCDHGB8P, AKTIP, HK2P1, MTRFR, GDF6, RP11-336N8.2, TAS2R30, RPS20P22, CCT3, WI2-89927D4.1, SSUH2, AC005822.1, RAB6C, RP11-252I14.1, HTN3, BCL6, GLIPR1L2, ADGRB1, USP17L21, CDC73, SLC16A14P1, PHKA1P1, KIR3DX1,
RP11-339B9.1, CTD-2544L4.1, CFLAR, EFHD2, RPL29P12, MORC4, TLR8, REDIC1, MDM4, SMIM8, HOXB13, FAUP1, TSLIG3C, TPM3P7, SLC19A4P, C13orf42, LRRC19, GPR22, DRC3, AC007064.22, RASGRP3, RPS7P12, RP11-609L23.2, KAT14, HSPE1P27,
MTND4P30, ASXL3, PCDHGB6, VN2R3P, FDPSP4, STAG3L5P, OR4A11P, RP11-158D2.1, DIAPH2, RP11-6B6.3, GIMAP7, TAS2R39, RP11-154D6.2, NCBP2AS2, DNAJB12, GPR137C, VIRMA, RP11-419M24.1, HSP90AB7P, SUPT3H, AC009299.4, FNBP4, MGAT4EP, AC066615.1, UBE2MP1
